gsn
Homo sapiens, Harmonizome dataset GeneRIF Biological Term Annotations

gelsolin. The protein encoded by this gene binds to the "plus" ends of actin monomers and filaments to prevent monomer exchange. The encoded calcium-regulated protein functions in both assembly and disassembly of actin filaments. Defects in this gene are a cause of familial amyloidosis Finnish type (FAF). Multiple transcript variants encoding several different isoforms have been found for this gene. [provided by RefSeq, Jul 2008] (NCBI Entrez Gene Database, 2934)

Set type: biological term
Association: gene-biological term associations from literature-supported statements describing functions of genes
Measurement: association by literature curation

Genes (6):
GSN, TP53, CHST6, TGFBI, ATF3, NPPB
